trypsin
Homo sapiens, Harmonizome dataset GeneRIF Biological Term Annotations

Set type: biological term
Association: gene-biological term associations from literature-supported statements describing functions of genes
Measurement: association by literature curation

Genes (43):
- GDF5 (growth differentiation factor 5)
- SERPINA1 (serpin family A member 1)
- AMBP (alpha-1-microglobulin/bikunin precursor)
- MMP14 (matrix metallopeptidase 14)
- KLK14 (kallikrein related peptidase 14)
- MBP (myelin basic protein)
- AGXT (alanine--glyoxylate aminotransferase)
- IL6 (interleukin 6)
- CTSB (cathepsin B)
- IRF2 (interferon regulatory factor 2)
- PRSS1 (serine protease 1)
- PRSS2 (serine protease 2)
- TFPI2 (tissue factor pathway inhibitor 2)
- TRPA1 (transient receptor potential cation channel subfamily A member 1)
- COL2A1 (collagen type II alpha 1 chain)
- ITGA5 (integrin subunit alpha 5)
- CCL20 (C-C motif chemokine ligand 20)
- WFIKKN1 (WAP, follistatin/kazal, immunoglobulin, kunitz and netrin domain containing 1)
- ELANE (elastase, neutrophil expressed)
- INS (insulin)
- APP (amyloid beta precursor protein)
- B2M (beta-2-microglobulin)
- TMPRSS15 (transmembrane serine protease 15)
- EGFR (epidermal growth factor receptor)
- RPSA (ribosomal protein SA)
- PRSS3 (serine protease 3)
- SERPINE2 (serpin family E member 2)
- SPINK1 (serine peptidase inhibitor Kazal type 1)
- TMPRSS2 (transmembrane serine protease 2)
- HLA-B (major histocompatibility complex, class I, B)
- F2RL1 (F2R like trypsin receptor 1)
- RHOA (ras homolog family member A)
- CTRC (chymotrypsin C)
- ITGB1 (integrin subunit beta 1)
- DEFA5 (defensin alpha 5)
- KLK6 (kallikrein related peptidase 6)
- CPA1 (carboxypeptidase A1)
- JUN (Jun proto-oncogene, AP-1 transcription factor subunit)
- REG3A (regenerating family member 3 alpha)
- TMPRSS4 (transmembrane serine protease 4)
- F2R (coagulation factor II thrombin receptor)
- CXCL8 (C-X-C motif chemokine ligand 8)
- KLK1 (kallikrein 1)
